Organism: Homo sapiens
Source: Probes & Drugs

Targets (6):
- MMP1 (matrix metallopeptidase 1): biochemical pActivity 8.31
- MMP13 (matrix metallopeptidase 13): biochemical pActivity 8.31
- MMP2 (matrix metallopeptidase 2): biochemical pActivity 8.31
- MMP3 (matrix metallopeptidase 3): biochemical pActivity 6.8
- MMP8 (matrix metallopeptidase 8): biochemical pActivity 8.31
- MMP9 (matrix metallopeptidase 9): biochemical pActivity 7.98

Compound: Ro-37-9790
